Organism: Drosophila melanogaster
Source: Alliance of Genome Resources curated wild-type expression

Genes expressed here (3):
- dsx (doublesex): (adult stage, in situ reporter) PMID:27855059
- elav (embryonic lethal abnormal vision): (adult stage, in situ reporter) PMID:27855059
- Gr68a (Gustatory receptor 68a): (adult stage, in situ reporter) PMID:18802468

Structure: surstylar tooth
Thorn-like bristle of the surstylus. There are 25 of these arranged in a curved band.
Identifier: FBbt:00004470
Synonyms: clasper tooth; prensisetae
Parent terms: is a male terminalia sensillum; is a chaeta; part of surstylus
